Disease: paranasal sinus benign neoplasm
Species: Xenopus laevis
Database: Alliance of Genome Resources disease annotations
Identifier: DOID:1350
Parent terms: is a respiratory system benign neoplasm; is a Paranasal Sinus Neoplasms
Evidence codes: IEA electronic annotation

Associated genes (10):
- anxa1.3.L (annexin A1 gene 3 L homeolog): marker via orthology, IEA based on ANXA1 (Hsa)
- anxa1.S (annexin A1 gene 1 S homeolog): marker via orthology, IEA based on ANXA1 (Hsa)
- tp53.S (tumor protein p53 S homeolog): implicated via orthology, IEA based on TP53 (Hsa)
- anxa1.3.S (annexin A1 gene 3 S homeolog): marker via orthology, IEA based on ANXA1 (Hsa)
- tp53.L (tumor protein p53 L homeolog): implicated via orthology, IEA based on TP53 (Hsa)
- anxa1.2.L (annexin A1 gene 2 L homeolog): marker via orthology, IEA based on ANXA1 (Hsa)
- anxa1.L (annexin A1 gene 1 L homeolog): marker via orthology, IEA based on ANXA1 (Hsa)
- anxa2.S (annexin A2 S homeolog): marker via orthology, IEA based on ANXA2 (Hsa)
- anxa2.L (annexin A2 L homeolog): marker via orthology, IEA based on ANXA2 (Hsa)
- anxa1.2.S (annexin A1 gene 2 S homeolog): marker via orthology, IEA based on ANXA1 (Hsa)
